Relations of Homo sapiens COL28A1 in curated interaction databases, through Pathway Commons

COL28A1 interacts with FZR1 (BioGRID) [PMID 33306668]; RNF123 (BioGRID) [PMID 29676528].